Organism: Mus musculus
Source: Mouse Genome Informatics, Mammalian Phenotype annotations of single-gene genotypes

Genes whose perturbation gives this phenotype (1):
- Hpx (hemopexin): Hpx<tm1Altr>/Hpx<tm1Altr> PMID:10572107

Phenotype: increased circulating haptoglobin level
increased amount in the blood of any of haptoglobin, a protein that binds free hemoglobin (Hb) released from erythrocytes with high affinity and thereby inhibits its oxidative activity
Identifier: MP:0012666
Parent terms: is a increased haptoglobin level; is a increased circulating protein level
